Compound: PD127941
Species: Homo sapiens
Database: Probes & Drugs

Targets (4):
- FGFR1 (fibroblast growth factor receptor 1): biochemical pActivity 5.58
- FLT1 (fms related receptor tyrosine kinase 1): biochemical pActivity 6.22
- KDR (kinase insert domain receptor): biochemical pActivity 6.26
- PDGFRB (platelet derived growth factor receptor beta): biochemical pActivity 6.81
